Congenital hepatic fibrosis
Homo sapiens, Human Phenotype Ontology gene annotations

The presence of fibrosis of that part of the liver with congenital onset.

Identifier: HP:0002612
Synonyms: Congenital liver fibrosis; Excessive buildup of connective tissue and scarring of liver at birth
Parent terms: is a Hepatic fibrosis

Genes with this phenotype in their diseases (46):
- ARHGAP31 (Rho GTPase activating protein 31): Adams-Oliver syndrome (ORPHA:974, occasional)
- B9D1 (B9 domain containing 1): Meckel syndrome (ORPHA:564, very frequent)
- B9D2 (B9 domain containing 2): Meckel syndrome (ORPHA:564, very frequent)
- CC2D2A (coiled-coil and C2 domain containing 2A): Meckel syndrome (ORPHA:564, very frequent); COACH Syndrome 2 (OMIM:619111, 1/1); Joubert syndrome with hepatic defect (ORPHA:1454, very frequent)
- CEP164 (centrosomal protein 164): Senior-Loken syndrome (ORPHA:3156, occasional)
- CEP290 (centrosomal protein 290): Meckel syndrome (ORPHA:564, very frequent); Senior-Loken syndrome (ORPHA:3156, occasional)
- CSPP1 (centrosome and spindle pole associated protein 1): Meckel syndrome (ORPHA:564, very frequent)
- DCDC2 (doublecortin domain containing 2): Senior-Boichis syndrome (ORPHA:84081, occasional)
- DLL4 (delta like canonical Notch ligand 4): Adams-Oliver syndrome (ORPHA:974, occasional)
- DOCK6 (dedicator of cytokinesis 6): Adams-Oliver syndrome (ORPHA:974, occasional)
- DYNC2H1 (dynein cytoplasmic 2 heavy chain 1): Short rib-polydactyly syndrome, Verma-Naumoff type (ORPHA:93271, frequent)
- DYNC2I1 (dynein 2 intermediate chain 1): Short rib-polydactyly syndrome, Verma-Naumoff type (ORPHA:93271, frequent)
- DYNC2I2 (dynein 2 intermediate chain 2): Short rib-polydactyly syndrome, Verma-Naumoff type (ORPHA:93271, frequent)
- DZIP1L (DAZ interacting zinc finger protein 1 like): Autosomal recessive polycystic kidney disease (ORPHA:731, frequent)
- EOGT (EGF domain specific O-linked N-acetylglucosamine transferase): Adams-Oliver syndrome (ORPHA:974, occasional)
- HAMP (hepcidin antimicrobial peptide): HJV or HAMP-related hemochromatosis (ORPHA:79230, very frequent)
- HJV (hemojuvelin BMP co-receptor): HJV or HAMP-related hemochromatosis (ORPHA:79230, very frequent)
- IFT140 (intraflagellar transport 140): short-rib thoracic dysplasia 9 with or without polydactyly (OMIM:266920, 1/1)
- IFT54 (intraflagellar transport 54): Senior-Loken syndrome (ORPHA:3156, occasional)
- IFT56 (intraflagellar transport 56): biliary, renal, neurologic, and skeletal syndrome (OMIM:619534, 1/6)
- IFT80 (intraflagellar transport 80): Short rib-polydactyly syndrome, Verma-Naumoff type (ORPHA:93271, frequent)
- INPP5E (inositol polyphosphate-5-phosphatase E): Joubert syndrome with hepatic defect (ORPHA:1454, very frequent)
- INVS (inversin): Senior-Loken syndrome (ORPHA:3156, occasional)
- IQCB1 (IQ motif containing B1): Senior-Loken syndrome (ORPHA:3156, occasional)
- MKS1 (MKS transition zone complex subunit 1): Meckel syndrome (ORPHA:564, very frequent)
- NOTCH1 (notch receptor 1): Adams-Oliver syndrome (ORPHA:974, occasional)
- NPHP1 (nephrocystin 1): Senior-Loken syndrome (ORPHA:3156, occasional)
- NPHP3 (nephrocystin 3): Senior-Loken syndrome (ORPHA:3156, occasional)
- NPHP4 (nephrocystin 4): Senior-Loken syndrome (ORPHA:3156, occasional)
- PKHD1 (PKHD1 ciliary IPT domain containing fibrocystin/polyductin): Autosomal recessive polycystic kidney disease (ORPHA:731, frequent)
- PNPLA6 (patatin like domain 6, lysophospholipase): Laurence-Moon syndrome (ORPHA:2377, occasional)
- RBPJ (recombination signal binding protein for immunoglobulin kappa J region): Adams-Oliver syndrome (ORPHA:974, occasional)
- RPGRIP1 (RPGR interacting protein 1): Meckel syndrome (ORPHA:564, very frequent)
- RPGRIP1L (RPGRIP1 like): Meckel syndrome (ORPHA:564, very frequent); Joubert syndrome with hepatic defect (ORPHA:1454, very frequent)
- SDCCAG8 (SHH signaling and ciliogenesis regulator SDCCAG8): Senior-Loken syndrome (ORPHA:3156, occasional)
- TCTN1 (tectonic family member 1): Meckel syndrome (ORPHA:564, very frequent)
- TCTN2 (tectonic family member 2): Meckel syndrome (ORPHA:564, very frequent)
- TCTN3 (tectonic family member 3): Meckel syndrome (ORPHA:564, very frequent)
- TMEM107 (transmembrane protein 107): Meckel syndrome (ORPHA:564, very frequent)
- TMEM216 (transmembrane protein 216): Meckel syndrome (ORPHA:564, very frequent)
- TMEM231 (transmembrane protein 231): Meckel syndrome (ORPHA:564, very frequent)
- TMEM237 (transmembrane protein 237): Meckel syndrome (ORPHA:564, very frequent)
- TMEM67 (transmembrane protein 67): Meckel syndrome (ORPHA:564, very frequent); Joubert syndrome with hepatic defect (ORPHA:1454, very frequent); Senior-Boichis syndrome (ORPHA:84081, occasional)
- TXNDC15 (thioredoxin domain containing 15): Meckel syndrome (ORPHA:564, very frequent)
- WDR19 (WD repeat domain 19): Senior-Loken syndrome (ORPHA:3156, occasional)
- WDR35 (WD repeat domain 35): Short rib-polydactyly syndrome, Verma-Naumoff type (ORPHA:93271, frequent)
